Compound: PD242816
Species: Homo sapiens
Database: Probes & Drugs

Targets (10):
- HSD17B10 (hydroxysteroid 17-beta dehydrogenase 10): biochemical pActivity 5.25
- GLA (galactosidase alpha): biochemical pActivity 4.45
- ALDH1A1 (aldehyde dehydrogenase 1 family member A1): biochemical pActivity 4.5
- KDM4E (lysine demethylase 4E): biochemical pActivity 4.5
- CASP7 (caspase 7): biochemical pActivity 4.5
- TSHR (thyroid stimulating hormone receptor): biochemical pActivity 4.5
- GAA (alpha glucosidase): biochemical pActivity 4.45
- CASP1 (caspase 1): biochemical pActivity 4.5
- HPGD (15-hydroxyprostaglandin dehydrogenase): biochemical pActivity 4.55
- AMPC: biochemical pActivity 5.0
